Disease: Leber congenital amaurosis 10
Species: Homo sapiens
Database: Rat Genome Database disease ontology annotations
Description: A Leber congenital amaurosis that is characterized by severe infantile-onset cone-rod dystrophy with high hyperopia and severe ERG abnormalities and has material basis in mutation in the CEP290 gene on chromosome 12q21.32.
Identifier: DOID:0110291
Synonyms: LCA10
Parent terms: is a monogenic disease; is a Leber congenital amaurosis
Evidence codes: EXP inferred from experiment; IAGP association of genotype and phenotype; ISS sequence or structural similarity

Genes annotated directly (2):
- CEP290 (centrosomal protein 290): EXP from CTD; IAGP from ClinVar; IAGP from OMIM; 17 more
- WT1 (WT1 transcription factor): IAGP from ClinVar PMID:10094551; IAGP from ClinVar PMID:25741868
